autosomal dominant nonsyndromic deafness 76
Rattus norvegicus, Rat Genome Database disease ontology annotations

An autosomal dominant nonsyndromic deafness characterized by progressive or nonprogressive hearing loss with variable age at onset and typically is more severe at higher frequencies that has material basis in heterozygous mutation in the PLS1 gene on chromosome 3q23.

Identifier: DOID:0112167
Synonyms: autosomal dominant deafness 76; DFNA76; HEARING LOSS, AUTOSOMAL DOMINANT 76; PLS1-RELATED CONDITION
Parent terms: is a autosomal dominant nonsyndromic deafness
Evidence codes: ISO sequence orthology

Genes annotated directly (1):
- Pls1 (plastin 1): ISO from OMIM; ISO from ClinVar PMID:25741868
